Disease: Charcot-Marie-Tooth disease axonal type 2U
Species: Homo sapiens
Database: Rat Genome Database disease ontology annotations
Description: A Charcot-Marie-Tooth disease type 2 that has material basis in heterozygous mutation in the MARS gene on chromosome 12q13.
Identifier: DOID:0110173
Synonyms: autosomal dominant axonal Charcot-Marie-Tooth disease type 2U; autosomal dominant Charcot-Marie-Tooth disease type 2U; CHARCOT-MARIE-TOOTH NEUROPATHY, TYPE 2U; CMT2U
Parent terms: is a Charcot-Marie-Tooth disease type 2; is a autosomal dominant disease
Evidence codes: IAGP association of genotype and phenotype

Genes annotated directly (1):
- MARS1 (methionyl-tRNA synthetase 1): IAGP from ClinVar; IAGP from OMIM; IAGP from ClinVar PMID:16199547; 10 more
